# SALL4 (spalt like transcription factor 4)

Organism: Homo sapiens
Source: ChEA3, ARCHS4 co-expression library
Content: the 300 genes whose expression follows the factor's most closely across public RNA-seq samples

Co-expressed genes (300):
NR6A1, TRIM71, CRIPTO, DPPA4, LIN28A, VRTN, TTL, DNMT3B, ZFP42, L1TD1, TERF1, PHC1, ARHGEF10, USP44, SINHCAF, FZD5, SALL2, ZIC2, C13orf42, FZD7, AASS, SLC7A3, ABHD12B, SEPHS1, HHLA1,
CNMD, ZSCAN10, IGF2BP1, SLC16A1, CECR2, NANOG, PRDM14, RBPMS2, HELLS, DNMT3A, SEMA6A, ARK2C, APELA, POLR3G, VSIG10, PODXL, MSH2, PAICS, CYP2S1, CLDN6, GPC4, SNRPN, CFAP251, IGF2BP3, ZNF493,
JARID2, LIN28B, NPM1, ZIC3, IDH1, NASP, G3BP1, VASH2, BEND3, LRRK1, ANKRD18CP, SET, CD24, UGP2, ACVR2B, DHX33, BNIP3P17, NLGN4X, LDHB, LRRN1, TCF7L1, HNRNPA1, PSIP1, CRIPTO3, HMGB3,
ARID3B, EPHA1, BCAT1, WDHD1, RPL39L, ZIC5, COG8, JADE1, GULP1, ENAH, POU5F1, CXADR, SKIDA1, TENT5B, SKIL, XRCC5, SHISA2, ADAMTS19, FAM124A, MTA3, TEAD2, KNOP1, ZNF121, FRAS1, FEM1A,
ROR1, LOC102724560, MFAP2, LSM12, GPR176, HSP90AB1, BAG4, PAFAH1B2, FANCD2, MAD2L1, MSH6, AK4, GJC1, SSB, PSAT1, PAWR, SLC2A3, FGFR1, ATF6, EIF4E, LAPTM4B, B3GNT7, VDAC1P8, SNRPD1, CCNG1,
RND2, IPO5, MIS18A, MYH10, LARP7, TMTC3, ELOVL6, QSER1, SMARCC1, SFRP1, RAN, ZNF732, H2AZ1, NOVA2, FBN3, PHC1P1, ANOS1, MORF4L1, DCP2, GINS1, NLN, RCOR2, SERINC5, CSE1L, LRAT,
CBX2, DNA2, RRAS2, HSPD1, SKA3, HTATSF1P1, BUB1, TET1, NAE1, DLGAP5, ADH5, EFNA5, NAP1L1, RCC2, BUB1B, SLC60A2P1, SUMO1, HDAC2, USP28, FKBP3, CBX5, HES3, ESRP1, CHEK1, OTX2,
MAGEB17, ZNF738, SUPT16H, PPAT, PRTG, TRIM59, GLDC, TMEM97, NUDT15, ZNF90, ZNF93, SNRPF, ALDH7A1, CCNB1, NTNG1, ZNF286A, FLVCR1, SUMO2, USP9X, PDHB, TRIML2, PSMB5, RRP15, WNK3, ZNF826P,
CA14, ANP32E, SFRP2, ZNF532, ZNF589, PIMREG, ZNF281, WWC2, EIF2S3, FOXD3, CLN8, NANOGP8, HLA-DPB2, MTF2, BIRC5, CCNC, PLAG1, CENPU, ADGRL2, MRPL42, ADD2, NKX1-2, HAUS1, MCM3, TMEM41B,
ZNF649, CDC25A, TGIF2, CPSF3, SALL1, CACHD1, SRGAP1, GINS2, NAA15, PSMA2, THRAP3, HESX1, MAD2L2, ZWILCH, GJA1, PRPF40A, NODAL, MIR1915HG, ATP5F1A, LARS1, KLHL23, RNF122, HMGB1, TTK, SLC4A1,
SRP9, MDN1, OIP5, DCPH1, UGT3A2, FKBP9P1, TIMCC, PARPBP, SLC25A13, ARMCX2, DCAF13, CDC6, GABRB3, ILF2, CDC123, GET1P1, YWHAE, HNRNPA2B1, SALL3, LSM5, RAB5C, GTF2E1, IGDCC3, N4BP2, CSNK2A2,
DEPDC1B, COL26A1, KPNA2, DFFA, TMEM167A, GLI2, CDC7, SDF4, SLC39A10, CCDC138, PPP1R9B, PHACTR2, VRK1, GCM1, KIF20B, AGO1, ANXA11, NUP107, CCKBR, ORC1, SOX2, ZIK1, PLEKHG4B, GMNN, PHGDH
